# Enophthalmos MP:0006198

Organism: Mus musculus
Source: Enrichr library MGI Mammalian Phenotype Level 4 2024
Set type: genes associated with a phenotype
Resource: http://www.informatics.jax.org/

Genes (9):
Pitx2 Inhba Dst Col2a1 Nrtn Mks1 Dvl3 Hesx1 L1cam
